1-alkenyl-2-acylglycerol choline phosphotransferase activity
Mus musculus, Gene Ontology annotations

Catalysis of the reaction: 1-alkenyl-2-acylglycerol + CDP-choline = plasmenylcholine + CMP.

Identifier: GO:0047359
Parent terms: is a phosphotransferase activity, for other substituted phosphate groups
Aspect: molecular function
Evidence codes: IEA electronic annotation; ISO sequence orthology; ISS sequence or structural similarity

Genes annotated directly (1):
- Cept1 (choline/ethanolaminephosphotransferase 1): enables, IEA; ISS; ISO
